Relations of Homo sapiens PRDM5 in curated interaction databases, through Pathway Commons

PRDM5 interacts with ABT1 (IntAct/BioGRID) [PMID 28514442, 33961781]; ADPRS (IntAct/BioGRID) [PMID 32296183]; BAG1 (IntAct/BioGRID) [PMID 28514442, 33961781]; BRIX1 (IntAct/BioGRID) [PMID 28514442, 33961781]; CASC3 (IntAct/BioGRID) [PMID 28514442, 33961781]; CCDC77 (IntAct/BioGRID) [PMID 28514442, 33961781]; CLCN1 (IntAct/BioGRID) [PMID 32296183]; CMAS (BioGRID) [PMID 33961781]; DDX39A (BioGRID) [PMID 32393512]; EEIG2 (IntAct/BioGRID) [PMID 28514442, 33961781]; EHMT2 (IntAct/BioGRID) [PMID 17636019]; FAAP20 (IntAct/BioGRID) [PMID 32296183]; FBXO11 (IntAct/BioGRID) [PMID 28514442, 33961781]; FBXO44 (IntAct/BioGRID) [PMID 32296183]; FTSJ3 (IntAct/BioGRID) [PMID 28514442, 33961781]; GAR1 (IntAct/BioGRID) [PMID 28514442]; GDPD5 (BioGRID) [PMID 33961781]; GFI1 (IntAct/BioGRID) [PMID 17636019]; GLYR1 (IntAct/BioGRID) [PMID 28514442, 33961781]; GZF1 (BioGRID) [PMID 33961781]; H2AC21 (IntAct/BioGRID) [PMID 28514442]; HDAC1 (IntAct/BioGRID) [PMID 17636019]; HNF4A (BIND) [PMID 14988562]; KIF1C (IntAct/BioGRID) [PMID 28514442]; NGRN (IntAct/BioGRID) [PMID 28514442].
PRDM5 interacts with NR3C1 (BioGRID) [PMID 31182584]; NSD2 (IntAct/BioGRID) [PMID 28514442, 33961781]; PGK2 (IntAct/BioGRID) [PMID 28514442, 33961781]; PRDM10 (IntAct/BioGRID) [PMID 28514442, 33961781]; PRSS1 (IntAct/BioGRID) [PMID 24981860]; PUM3 (IntAct/BioGRID) [PMID 28514442]; RASD1 (IntAct/BioGRID) [PMID 32296183]; RBM28 (IntAct/BioGRID) [PMID 28514442, 33961781]; RBM34 (IntAct/BioGRID) [PMID 28514442, 33961781]; RPF2 (IntAct/BioGRID) [PMID 28514442]; RPL10A (IntAct/BioGRID) [PMID 28514442]; RPL18A (IntAct/BioGRID) [PMID 28514442]; RPL26L1 (IntAct/BioGRID) [PMID 28514442, 33961781]; RPL36 (IntAct/BioGRID) [PMID 28514442]; RPL4 (IntAct/BioGRID) [PMID 28514442]; RPL7A (BioGRID) [PMID 33961781]; RPL8 (IntAct/BioGRID) [PMID 28514442]; SAP130 (IntAct/BioGRID) [PMID 28514442]; SH2D4A (BioGRID) [PMID 33961781]; SURF6 (IntAct/BioGRID) [PMID 28514442, 33961781]; TFAP4 (IntAct) [PMID 25416956]; THAP11 (IntAct/BioGRID) [PMID 28514442, 33961781]; TNRC18 (IntAct/BioGRID) [PMID 28514442, 33961781]; TXN (IntAct/BioGRID) [PMID 24981860]; TYK2 (IntAct/BioGRID) [PMID 32296183].
PRDM5 interacts with UPF1 (IntAct/BioGRID) [PMID 28514442]; VIPR1 (IntAct/BioGRID) [PMID 32296183]; YBX2 (IntAct/BioGRID) [PMID 28514442, 33961781]; ZBTB4 (IntAct/BioGRID) [PMID 28514442, 33961781]; ZFP62 (IntAct/BioGRID) [PMID 28514442]; ZFP91 (IntAct/BioGRID) [PMID 28514442, 33961781]; ZMYND8 (BioGRID) [PMID 31753913]; ZNF22 (BioGRID) [PMID 33961781]; ZNF687 (IntAct/BioGRID) [PMID 28514442, 33961781].